# TALETRECTINIB

Organism: Homo sapiens
Source: DGIdb

Targets (6):
- ALK (ALK receptor tyrosine kinase): JAX-CKB
- EML4 (EMAP like 4): JAX-CKB
- NTRK1 (neurotrophic receptor tyrosine kinase 1): inhibitor; ChEMBL, GuideToPharmacology, TTD
- NTRK2 (neurotrophic receptor tyrosine kinase 2): inhibitor; ChEMBL, GuideToPharmacology
- NTRK3 (neurotrophic receptor tyrosine kinase 3): inhibitor; ChEMBL, GuideToPharmacology
- ROS1 (ROS proto-oncogene 1, receptor tyrosine kinase): inhibitor; ChEMBL, GuideToPharmacology, JAX-CKB, TTD
